Relations of Homo sapiens PTK2 in MSigDB transcription factor motif sets, through Pathway Commons

PTK2 has its expression controlled by CEBPG; ETS1; ETV7; IRF1; IRF8; NF1; REPIN1; TFAP4.